microRNA set: ST6GALNAC2
Species: Homo sapiens
Database: miEAA, NPInter mature

microRNAs (28):
hsa-miR-1197, hsa-miR-143-3p, hsa-miR-18a-3p, hsa-miR-18b-5p, hsa-miR-296-3p, hsa-miR-3167, hsa-miR-3184-3p, hsa-miR-330-3p, hsa-miR-34a-3p, hsa-miR-34c-5p, hsa-miR-409-5p, hsa-miR-423-5p, hsa-miR-449a, hsa-miR-449b-3p, hsa-miR-455-3p, hsa-miR-4735-5p, hsa-miR-4770, hsa-miR-485-3p, hsa-miR-491-3p, hsa-miR-493-5p, hsa-miR-542-3p, hsa-miR-6088, hsa-miR-615-3p, hsa-miR-665, hsa-miR-6884-5p,
hsa-miR-7-2-3p, hsa-miR-744-3p, hsa-miR-876-5p
